# mmu-miR-804

Organism: Mus musculus
Source: Enrichr library miRTarBase 2017
Set type: experimentally supported targets of a microRNA
Resource: http://mirtarbase.mbc.nctu.edu.tw/

Genes (214):
Abi2 Acer1 Acmsd Afap1 Airim Ajuba Akap5 Akap8 Angptl7 Aqp7 Arhgap19 Arvcf Asb7 Atad2 Bach2 Bloc1s3 Bpnt1 Bysl C15ORF62 C5ORF22 C6ORF47 Cbfa2t2 Ccdc127 Ccdc157 Cd93
Cdnf Cdr2l Cep97 Cercam Commd8 Cpne9 Cramp1 Cst6 Ctps2 Ctsa Cwc25 Cyb5d2 Dars2 Ddhd2 Dennd6a Dhdh Dhx37 Dll3 Dnase2a Dpy19l3 Dynll1 Ebna1bp2 Ecm2 Efr3b Emc1
Eno2 Ercc4 Ercc6 Exosc4 Fam241b Fbxo43 Fitm2 Fzd7 Gaa Gask1b Gata5 Gcnt4 Gdf3 Gdpgp1 Gfpt1 Gipc1 Git2 Gk5 Gnl3l Gpatch11 Gpcpd1 Gpr157 Gpr68 Gtpbp3 Helb
Iba57 Ift56 Igfbpl1 Il1rl1 Irgm1 Isg20l2 Kalrn Kbtbd2 Kcnj10 Kcnk6 KIAA0408 KIAA1551 Sco1 Kl Knop1 Lix1 Lpp Lrrc58 Lrrn4cl Man2a2 Mcm5 Med18 Mga Mmp25 Mrgprx2
Mrpl15 Mrpl17 Mrpl35 Mrpl40 Mrpl51 Mylk4 N4bp2l2 Ncan Nkiras1 Nmrk2 Nop16 Npat Ntf5 Nucleolin Olr1 Ooep Orc4 Ostf1 P2ry4 Paqr5 Pcdhb6 Pde4c Pdxk Pex13 Pigv
Pin1 Plekhh1 Plin3 Pnpla3 Poglut3 Polr3gl Ppih Prpf4 Ptpn2 Rab27a Rac2 Ranbp17 Ranbp3l Rasl12 Rbm11 Rbm34 Rdh13 Reep3 Rfxank Riok3 Rnd1 Rragd Rrp1b Sap18 Sec22c
Sema4b Senp5 Sfxn2 Sgms1 Sgms2 Slc11a2 Slc15a1 Slc17a5 Slc25a51 Slc27a1 Slc2a4 Slc35e1 SLC35E2B Slc38a6 Slc39a1 Slc8b1 Smco1 Soat1 Sox7 Spib Srxn1 Ston2 Strbp Stxbp5l Supt7l
Syt15 Tapbp Tasor Tcf25 Tfcp2 Thap2 Tigd3 Tln2 Tmem278 Tmx4 Tnfaip6 Tor1aip2 Tox4 Trim27 Trim36 Trmt10a Tspan13 Tspyl1 Ttc5 Ttll1 Ubac1 Ube2n Ube2v2 Vamp3 Vsig10
Xk Xrcc2 Zbtb8a Zc3hav1l Zdhhc3 Zfp37 Zfp697 Zfp830 Zmat3 ZNF3 ZNF317 ZNF558 ZNF780B ZNF799
